GO term: negative regulation of phosphatidylinositol 3-kinase/protein kinase B signal transduction
Species: Xenopus tropicalis
Database: Gene Ontology annotations
Description: Any process that stops, prevents, or reduces the frequency, rate or extent of phosphatidylinositol 3-kinase/protein kinase B signal transduction.
Identifier: GO:0051898
Synonyms: negative regulation of phosphatidylinositol 3-kinase signaling/protein kinase B signal transduction; negative regulation of PI3K-PKB/Akt pathway; negative regulation of PI3K/Akt signal transduction; negative regulation of PI3K/PKB signal transduction
Parent terms: is a regulation of phosphatidylinositol 3-kinase/protein kinase B signal transduction; is a negative regulation of intracellular signal transduction
Regulates: negatively regulates phosphatidylinositol 3-kinase/protein kinase B signal transduction
Aspect: biological process
Evidence codes: IBA biological aspect of ancestor; IEA electronic annotation; ISS sequence or structural similarity

Genes annotated directly (5):
- bank1 (B cell scaffold protein with ankyrin repeats 1): involved in, IBA
- flcn (folliculin): acts upstream of or within, ISS
- inpp5k (inositol polyphosphate-5-phosphatase K): involved in, IBA
- plekha1 (pleckstrin homology domain containing A1): involved in, IBA
- wdr91 (WD repeat domain 91): acts upstream of or within, IEA
